# positive regulation of vasoconstriction

Organism: Canis lupus familiaris
Source: Gene Ontology annotations
Aspect: biological process
Evidence codes: IBA biological aspect of ancestor; IEA electronic annotation

Any process that activates or increases the frequency, rate or extent of vasoconstriction.

Genes annotated directly (1):
- AVP (arginine vasopressin): involved in, IBA

Genes annotated directly: involved in, IEA (5):
- F2R (coagulation factor II thrombin receptor)
- FGB (fibrinogen beta chain)
- FGG (fibrinogen gamma chain)
- HRH1 (histamine receptor H1)
- HRH2 (histamine receptor H2)

Genes annotated directly: involved in, IBA; IEA (6):
AVPR2, ADRA1D, AVPR1A, TBXA2R, OXTR, AVPR1B

Further genes annotated to more specific terms (1):
- OXGR1 (oxoglutarate receptor 1)

Identifier: GO:0045907
Synonyms: up regulation of vasoconstriction; up-regulation of vasoconstriction; upregulation of vasoconstriction
Parent terms: is a regulation of vasoconstriction; is a positive regulation of multicellular organismal process
Regulates: positively regulates vasoconstriction
Child terms with annotated genes: positive regulation of vascular associated smooth muscle contraction (1)
